Organism: Gallus gallus
Source: Gene Ontology annotations
Aspect: molecular function
Evidence codes: IEA electronic annotation; ISA sequence alignment

Genes annotated directly (1):
- TTR (transthyretin): enables, ISA PMID:1833190

Genes annotated directly: enables, IEA (7):
RXFP1 ABHD2 NPR3 CRYM MTNR1A NPR2 A0A8V0ZRX3

Further genes annotated to more specific terms (45):
- LEPR (leptin receptor)
- AVPR2C (arginine vasopressin receptor 2C)
- THRB
- NR3C1 (nuclear receptor subfamily 3 group C member 1)
- PGR (progesterone receptor)
- CRHR1
- ADRA2B (adrenoceptor alpha 2B)
- ADRA2A (adrenoceptor alpha 2A)
- GPER1 (G protein-coupled estrogen receptor 1)
- DRD4 (dopamine receptor D4)
- CTSH (cathepsin H)
- GPR1 (G protein-coupled receptor 1)
- MC3R (melanocortin 3 receptor)
- SLC39A9 (solute carrier family 39 member 9)
- GALR2 (galanin receptor 2)
- RNLS (renalase, FAD-dependent amine oxidase)
- PRLR (prolactin receptor)
- PIK3R1 (phosphoinositide-3-kinase regulatory subunit 1)
- ATP1A1 (ATPase Na+/K+ transporting subunit alpha 1)
- EDNRB (endothelin receptor type B)
- CRHR2
- THRA
- VIPR1 (vasoactive intestinal peptide receptor 1)
- INHBA (inhibin beta A subunit)
- GHR
- ADIPOR1 (adiponectin receptor 1)
- CALCR (calcitonin receptor)
- LHCGR
- PCK1 (phosphoenolpyruvate carboxykinase 1)
- AR (androgen receptor)
- LOC112531842
- GHRHR
- ALDH1A3 (aldehyde dehydrogenase 1 family member A3)
- EGFR (epidermal growth factor receptor)
- PDE3A (phosphodiesterase 3A)
- IDE (insulin degrading enzyme)
- SLC40A1 (solute carrier family 40 member 1)
- CMKLR1 (chemerin chemokine-like receptor 1)
- SCTR (secretin receptor)
- SHC1 (SHC adaptor protein 1)
- IGF1R (insulin like growth factor 1 receptor)
- INSR (insulin receptor)
- C2CD2L (C2CD2 like)
- CRHBP
- CCKBR (cholecystokinin B receptor)

GO term: hormone binding
Binding to an hormone, a naturally occurring substance secreted by specialized cells that affect the metabolism or behavior of cells possessing functional receptors for the hormone. Hormones may be produced by the same, or different, cell as express the receptor.
Identifier: GO:0042562
Parent terms: is a binding
Child terms with annotated genes: androgen binding (2); peptide hormone binding (26); choriogonadotropin hormone binding (1); epidermal growth factor binding (2); epinephrine binding (5); adiponectin binding (1); thyroid hormone binding (7); estrogen binding (1); steroid hormone binding (4)
